Organism: Candida albicans SC5314
Source: Gene Ontology annotations
Aspect: biological process
Evidence codes: IGI genetic interaction; IMP mutant phenotype

Genes annotated directly (2):
- CNH1 (Cnh1p): acts upstream of or within, IGI with SGD:S000002447, SGD:S000004128, SGD:S000002446 PMID:10832630
- HOG1 (mitogen-activated protein kinase): acts upstream of or within, IMP PMID:23261427

Further genes annotated to more specific terms (2):
CBK1, CMP1

GO term: response to salt stress
Any process that results in a change in state or activity of a cell or an organism (in terms of movement, secretion, enzyme production, gene expression, etc.) as a result of a stimulus indicating an increase or decrease in the concentration of salt (particularly but not exclusively sodium and chloride ions) in the environment.
Identifier: GO:0009651
Synonyms: response to ionic osmotic stress; salinity response
Parent terms: is a response to osmotic stress
Child terms with annotated genes: response to cation stress (1); cellular response to salt stress (2)
